Organism: Gallus gallus
Source: Gene Ontology annotations
Aspect: molecular function
Evidence codes: IDA direct assay; IEA electronic annotation

Genes annotated directly (1):
- HMGB1 (high mobility group box 1): enables, IDA PMID:11080451

Genes annotated directly: enables, IEA (5):
- ABL1 (ABL proto-oncogene 1, non-receptor tyrosine kinase)
- WRN (Werner syndrome RecQ like helicase)
- BLM (Bloom syndrome RecQ like helicase)
- LOC101748706 (ATP-dependent DNA helicase Q4-like)
- NEIL3 (nei like DNA glycosylase 3)

GO term: bubble DNA binding
Binding to DNA segment that contains a bubble. A bubble occurs when DNA contains a region of unpaired, single-stranded DNA flanked on both sides by regions of paired, double-stranded DNA.
Identifier: GO:0000405
Parent terms: is a DNA secondary structure binding
